Organism: Homo sapiens
Source: Enrichr library BioPlex 2017
Set type: proteins that physically interact with the named protein or belong to its complex
Resource: http://bioplex.hms.harvard.edu/

Genes (17):
DUSP14, RIDA, UBA5, MBNL2, BOC, LACRT, KHDRBS2, UBE2D2, RAB30, ADAMTSL1, FOXS1, LITAF, HNRNPF, RAB6B, RECK, ACBD7, SINHCAF

Gene list: ACOX1
